# Exsanguination

Organism: Rattus norvegicus
Source: Rat Genome Database disease ontology annotations
Evidence codes: IEP expression pattern

Rapid and extreme blood loss leading to HEMORRHAGIC SHOCK.

Genes annotated directly (1):
- Avp (arginine vasopressin): IEP PMID:21849630

Identifier: DOID:9004602
Synonyms: Exsanguinating Hemorrhage
Parent terms: is a Hemorrhage
